Organism: Homo sapiens
Source: miEAA, NPInter precursor

microRNAs (1):
- hsa-mir-320a

microRNA set: CLDN12
